# tRNA (guanosine(9)-N1)-methyltransferase activity

Organism: Aspergillus nidulans FGSC A4
Source: Gene Ontology annotations
Aspect: molecular function
Evidence codes: IEA electronic annotation; ISS sequence or structural similarity

Catalysis of the reaction: guanosine9 in tRNA + S-adenosyl-L-methionine = H+ + N1-methylguanosine9 in tRNA + S-adenosyl-L-homocysteine.

Genes annotated directly (1):
- trm10 (tRNA (guanine(9)-N(1))-methyltransferase): enables, IEA; ISS

Identifier: GO:0052905
Synonyms: tRNA (guanine(9)-N(1))-methyltransferase activity; tRNA (guanosine(9)-N(1))-methyltransferase activity; tRNA (guanosine(9)-N1-)-methyltransferase activity
Parent terms: is a tRNA (guanine) methyltransferase activity
